Organism: Mus musculus (genes given as human orthologs)
Source: Harmonizome dataset MPO Gene-Phenotype Associations
Set type: phenotype
Association: gene-phenotype associations from phenotyping studies of knockout mice
Measurement: association by various assays depending on phenotype

Genes (12):
AKAP4, ATAT1, CADM1, DPCD, ING2, KRT19, MNS1, PMS2, RABL2A, SPAG6, SPEF2, TTLL1

Gene set: short sperm flagellum
decreased length of the whiplike posterior filiform portion of the spermatozoon that provides sperm motility (Mammalian Phenotype Ontology, MP_0009239)
Link: http://www.informatics.jax.org/searches/Phat.cgi?id=MP:0009239
